# HP_ABNORMAL_ANTERIOR_HORN_CELL_MORPHOLOGY

Organism: Homo sapiens
Source: MSigDB 2026.2.Hs, Human Phenotype Ontology

Abnormal anterior horn cell morphology. Any anomaly of the anterior horn cell. [https://orcid.org/0000-0002-0736-9199]

Members (23):
AGTPBP1, ANXA11, ASAH1, ATXN3, CEP126, CPLANE1, DCTN1, EXOSC3, EXOSC8, EXOSC9, GLE1, IGHMBP2, NEFH, PRPH, SETX, SLC25A46, SMN1, SMN2, SOD1, TFG, UBA1, VRK1, WSB2

Exact source: HP:0006802
